# Ascites

Organism: Homo sapiens
Source: Enrichr library DisGeNET
Set type: genes associated with a disease
Resource: https://www.disgenet.org

Genes (44):
- LIPA (lipase A, lysosomal acid type)
- FSHR (follicle stimulating hormone receptor)
- DIS3L2 (DIS3 like 3'-5' exoribonuclease 2)
- BUB1B (BUB1 mitotic checkpoint serine/threonine kinase B)
- MRPS22 (mitochondrial ribosomal protein S22)
- PRKCSH (PRKCSH beta subunit of glucosidase II)
- TFAM (transcription factor A, mitochondrial)
- GUSB (glucuronidase beta)
- LIF (LIF interleukin 6 family cytokine)
- TAPT1 (transmembrane anterior posterior transformation 1)
- NEU1 (neuraminidase 1)
- MMP9 (matrix metallopeptidase 9)
- TRIP13 (thyroid hormone receptor interactor 13)
- BUB3 (BUB3 mitotic checkpoint protein)
- GBE1 (1,4-alpha-glucan branching enzyme 1)
- PIEZO1 (piezo type mechanosensitive ion channel component 1 (Er blood group))
- CHRM3 (cholinergic receptor muscarinic 3)
- USP18 (ubiquitin specific peptidase 18)
- ADAMTS3 (ADAM metallopeptidase with thrombospondin type 1 motif 3)
- HFE (homeostatic iron regulator)
- MST1 (macrophage stimulating 1)
- FAM111A (FAM111 trypsin like peptidase A)
- FAT4 (FAT atypical cadherin 4)
- FAH (fumarylacetoacetate hydrolase)
- DGUOK (deoxyguanosine kinase)
- SEC63 (SEC63 protein translocation regulator)
- CEP57 (centrosomal protein 57)
- BUB1 (BUB1 mitotic checkpoint serine/threonine kinase)
- KLK5 (kallikrein related peptidase 5)
- CCBE1 (collagen and calcium binding EGF domains 1)
- GBA1 (glucosylceramidase beta 1)
- ERCC4 (ERCC excision repair 4, endonuclease catalytic subunit)
- DPP4 (dipeptidyl peptidase 4)
- RHBDF2 (rhomboid 5 homolog 2)
- VEGFA (vascular endothelial growth factor A)
- JAK2 (Janus kinase 2)
- SLC17A5 (solute carrier family 17 member 5)
- TCF4 (transcription factor 4)
- F5 (coagulation factor V)
- IL6 (interleukin 6)
- CD55 (CD55 molecule (Cromer blood group))
- PRKAG2 (protein kinase AMP-activated non-catalytic subunit gamma 2)
- GPR35 (G protein-coupled receptor 35)
- RB1 (RB transcriptional corepressor 1)
